Gene class: Elevated expression in Neuronal cells (cell type group) (part 4 of 4)
Species: Homo sapiens
Database: Human Protein Atlas

Genes, continued:
- PFDN5: (group enriched, 50.9 nCPM)
- PLSCR3: (group enriched, 5.8 nCPM)
- GRM1: (cell type enriched, 529.4 nCPM)
- SHISAL1 (shisa like 1): (cell type enhanced, 19.1 nCPM)
- GPR137C: (cell type enhanced, 238.0 nCPM)
- ZNF177: (group enriched, 13.9 nCPM)
- UCP1: (cell type enhanced, 3.9 nCPM)
- MTCL3: (group enriched, 58.4 nCPM)
- HIGD1C (HIG1 hypoxia inducible domain family member 1C): (group enriched, 3.8 nCPM)
- C2CD4C: (cell type enhanced, 17.7 nCPM)
- SYS1: (cell type enhanced, 11.4 nCPM)
- TMEM63C: (cell type enhanced, 34.8 nCPM)
- LRRC3B: (cell type enhanced, 140.0 nCPM)
- STPG2: (cell type enhanced, 269.1 nCPM)
- DRD2 (dopamine receptor D2): (group enriched, 162.3 nCPM)
- A1BG: (cell type enhanced, 7.3 nCPM)
- GAP43: (group enriched, 248.7 nCPM)
- ZNF625: (group enriched, 14.2 nCPM)
- PTEN: (cell type enhanced, 240.2 nCPM)
- RTP5: (group enriched, 19.2 nCPM)
- B4GALNT1: (cell type enhanced, 39.4 nCPM)
- TIGD4: (cell type enhanced, 65.7 nCPM)
- CRELD1: (group enriched, 45.3 nCPM)
- ATRNL1: (cell type enhanced, 1202.8 nCPM)
- CAPRIN2: (cell type enhanced, 162.9 nCPM)
- ISY1-RAB43: (cell type enhanced, 7.7 nCPM)
- PCBP4: (cell type enhanced, 376.8 nCPM)
- ZNF536 (zinc finger protein 536): (cell type enhanced, 354.6 nCPM)
- PPM1E: (cell type enhanced, 1397.3 nCPM)
- KRT222: (cell type enhanced, 2.6 nCPM)
- TTC7B: (cell type enhanced, 347.7 nCPM)
- NXPH2: (cell type enhanced, 81.0 nCPM)
- EEF1G: (cell type enhanced, 57.0 nCPM)
- ADGRL1: (cell type enhanced, 82.7 nCPM)
- CPNE6: (cell type enhanced, 19.3 nCPM)
- PTPRR: (cell type enhanced, 377.5 nCPM)
- RUNDC3B: (cell type enhanced, 228.1 nCPM)
- OR8A1: (cell type enhanced, 10.2 nCPM)
- NRG2: (cell type enhanced, 208.6 nCPM)
- ENSG00000285283: (group enriched, 67.2 nCPM)
- CENPVL3: (cell type enhanced, 7.6 nCPM)
- TMEM229A: (cell type enhanced, 5.5 nCPM)
- CLSTN3: (cell type enhanced, 99.6 nCPM)
- SLC4A8: (cell type enhanced, 222.4 nCPM)
- MSH2: (cell type enhanced, 294.0 nCPM)
- TUBB (tubulin beta class I): (cell type enhanced, 170.6 nCPM)
- TBCE: (cell type enhanced, 3.9 nCPM); (cell type enhanced, 54.1 nCPM)
- KCNC2: (group enriched, 1158.8 nCPM)
- PRAG1: (cell type enhanced, 104.7 nCPM)
- FRMPD4: (cell type enriched, 2997.1 nCPM)
- ADAMTS18: (cell type enhanced, 84.7 nCPM)
- MEPE: (group enriched, 17.8 nCPM)
- EGLN1 (egl-9 family hypoxia inducible factor 1): (cell type enhanced, 65.0 nCPM)
- KHDRBS3: (cell type enhanced, 450.4 nCPM)
- CRHR2: (cell type enhanced, 35.9 nCPM)
- DZIP3: (cell type enhanced, 538.2 nCPM)
- EPHA5: (cell type enhanced, 296.3 nCPM)
- GRIN2C: (cell type enhanced, 32.4 nCPM)
- LORICRIN: (cell type enhanced, 5.8 nCPM)
- TAC3: (cell type enhanced, 28.3 nCPM)
- ANKRD34A (ankyrin repeat domain 34A): (cell type enhanced, 7.3 nCPM)
- CDH10: (group enriched, 361.2 nCPM)
- ENOX1 (ecto-NOX disulfide-thiol exchanger 1): (cell type enhanced, 550.5 nCPM)
- SHANK2: (cell type enhanced, 1059.8 nCPM)
- KLHL1: (group enriched, 263.1 nCPM)
- CLEC18B: (group enriched, 8.3 nCPM)
- TRIM37: (cell type enhanced, 225.6 nCPM)
- IRF9: (cell type enhanced, 17.2 nCPM)
- SPTBN4: (cell type enhanced, 536.9 nCPM)
- HUNK: (cell type enhanced, 202.1 nCPM)
- PNPLA5: (cell type enhanced, 4.6 nCPM)
- ZNF112: (cell type enhanced, 18.2 nCPM)
- MOK (MOK protein kinase): (cell type enhanced, 614.8 nCPM)
- CLUL1: (cell type enriched, 404.5 nCPM)
- AP3B2: (cell type enhanced, 306.2 nCPM)
- HECW2: (cell type enhanced, 387.3 nCPM)
- CROCC: (cell type enhanced, 329.8 nCPM)
- P3H3: (cell type enhanced, 96.2 nCPM)
- PAK5: (group enriched, 607.0 nCPM)
- L1CAM: (cell type enhanced, 44.3 nCPM)
- TANC1: (cell type enhanced, 857.5 nCPM)
- ACSL6: (group enriched, 1.6 nCPM)
- MEAK7: (cell type enhanced, 149.0 nCPM)
- ECEL1: (group enriched, 62.6 nCPM)
- VAX1: (cell type enhanced, 5.7 nCPM)
- KCNMA1: (cell type enhanced, 1789.6 nCPM)
- NETO2: (cell type enhanced, 203.6 nCPM)
- INPP5J: (cell type enhanced, 42.5 nCPM)
- PVALB: (cell type enriched, 575.0 nCPM)
- GABRA3: (cell type enhanced, 61.6 nCPM)
- FGF5: (group enriched, 28.9 nCPM)
- CD59 (CD59 molecule (CD59 blood group)): (cell type enhanced, 82.9 nCPM)
- UBE2W: (cell type enhanced, 129.1 nCPM)
- SLITRK4: (cell type enhanced, 48.5 nCPM)
- WFDC10B: (group enriched, 203.2 nCPM)
- KIRREL3: (group enriched, 767.4 nCPM)
- MYT1L: (cell type enhanced, 855.3 nCPM)
- PDE10A: (cell type enhanced, 1309.7 nCPM)
- ATP1B2: (group enriched, 223.2 nCPM)
- GOLGA7B: (cell type enhanced, 38.4 nCPM)
- SFI1: (cell type enhanced, 250.4 nCPM)
- TECTA: (cell type enhanced, 16.3 nCPM)
- NKX6-3: (cell type enhanced, 2.8 nCPM)
- ZMYM6: (group enriched, 50.0 nCPM)
- KHDC1: (cell type enhanced, 88.8 nCPM)
- ADA2: (cell type enhanced, 125.2 nCPM)
- SLX1A: (group enriched, 3.8 nCPM)
- AJAP1: (cell type enhanced, 74.9 nCPM)
- CADM2 (cell adhesion molecule 2): (group enriched, 8749.3 nCPM)
- DOC2B: (cell type enhanced, 16.5 nCPM)
- MRPS24: (cell type enhanced, 25.3 nCPM)
- FSTL5: (cell type enhanced, 2643.5 nCPM)
- FAM78B: (cell type enriched, 615.0 nCPM)
- TPBG: (group enriched, 18.0 nCPM)
- ELFN1: (cell type enhanced, 62.1 nCPM)
- PTPN4: (cell type enhanced, 659.1 nCPM)
- PCDHGA10: (group enriched, 19.2 nCPM)
- RGPD4: (cell type enhanced, 8.9 nCPM)
- CCDC144A: (group enriched, 76.3 nCPM)
- SEC14L5 (SEC14 like lipid binding 5): (group enriched, 186.3 nCPM)
- CEP43: (cell type enhanced, 88.5 nCPM)
- TMED7: (group enriched, 30.6 nCPM)
- ENSG00000269095: (cell type enhanced, 2.1 nCPM)
- ENSG00000255835: (cell type enhanced, 14.8 nCPM)
- SULT4A1: (cell type enhanced, 65.1 nCPM)
- CTIF: (cell type enhanced, 168.4 nCPM)
- ZNF443: (cell type enhanced, 2.9 nCPM)
- ATP6V0E2: (cell type enhanced, 140.5 nCPM)
- NKAIN3: (cell type enhanced, 394.3 nCPM)
- ADAMTS20 (ADAM metallopeptidase with thrombospondin type 1 motif 20): (group enriched, 84.7 nCPM)
- SKOR1: (cell type enhanced, 4.1 nCPM)
- VIP: (group enriched, 52.9 nCPM)
- BAIAP3: (cell type enhanced, 113.7 nCPM)
- ENSG00000286268: (cell type enhanced, 13.9 nCPM)
- HEG1: (cell type enhanced, 577.6 nCPM)
- CNTNAP5: (group enriched, 892.1 nCPM)
- CDH15 (cadherin 15): (group enriched, 23.2 nCPM)
- EN2: (cell type enhanced, 12.2 nCPM)
- ADD1: (cell type enhanced, 990.1 nCPM)
- LGI1: (cell type enhanced, 90.5 nCPM)
- RPS6KL1: (cell type enhanced, 84.0 nCPM)
- INSM2 (INSM transcriptional repressor 2): (cell type enhanced, 4.2 nCPM)
- ZNF713: (group enriched, 28.9 nCPM)
- LRRC43: (cell type enhanced, 37.3 nCPM)
- SPRED3: (cell type enhanced, 16.1 nCPM)
- GUCY1A2: (cell type enhanced, 410.7 nCPM)
- AGAP6: (group enriched, 14.7 nCPM)
- DMD: (cell type enhanced, 3789.5 nCPM)
- AARSD1: (group enriched, 29.5 nCPM)
- TBC1D10A: (cell type enhanced, 82.1 nCPM)
- FGF1: (group enriched, 583.8 nCPM)
- PAM16: (cell type enhanced, 29.7 nCPM)
- SEPTIN4: (group enriched, 1097.9 nCPM)
- CHRM4: (cell type enhanced, 6.2 nCPM)
- GDAP1L1: (cell type enhanced, 50.2 nCPM)
- RADIL: (cell type enhanced, 69.4 nCPM)
- ERAS: (cell type enhanced, 2.2 nCPM)
- CUEDC1: (cell type enhanced, 263.0 nCPM)
- MCF2: (cell type enhanced, 111.8 nCPM)
- RAP1GAP (RAP1 GTPase activating protein): (cell type enhanced, 201.0 nCPM)
- LPCAT1: (cell type enhanced, 62.2 nCPM)
- CPNE9 (copine family member 9): (group enriched, 30.7 nCPM)
- GRIK2: (cell type enhanced, 2424.8 nCPM)
- SORCS3: (group enriched, 383.5 nCPM)
- TSPAN7: (cell type enhanced, 320.3 nCPM)
- ZNF425: (cell type enhanced, 46.4 nCPM)
- TMOD2: (cell type enhanced, 134.5 nCPM)
- TIAM1: (cell type enhanced, 848.5 nCPM)
- PPAN: (group enriched, 8.4 nCPM)
- NCAM2: (cell type enhanced, 1376.0 nCPM)
- KCNA4: (cell type enhanced, 20.8 nCPM)
- NPTXR (neuronal pentraxin receptor): (cell type enhanced, 100.9 nCPM)
- PYCR2: (cell type enhanced, 13.2 nCPM)
- ARL5C: (group enriched, 44.6 nCPM)
- SOX7: (cell type enhanced, 3.3 nCPM)
- NEU1: (cell type enhanced, 14.8 nCPM)
- PPIP5K1: (cell type enhanced, 99.8 nCPM)
- UNC13C (unc-13 homolog C): (cell type enhanced, 800.2 nCPM)
- CRTAM: (cell type enhanced, 53.3 nCPM)
- ZNF343: (cell type enhanced, 17.6 nCPM)
- MAP7: (cell type enhanced, 1033.1 nCPM)
- KCNH3 (potassium voltage-gated channel subfamily H member 3): (cell type enhanced, 50.0 nCPM)
- ZBED11: (cell type enhanced, 39.1 nCPM)
- ENSG00000272980: (cell type enhanced, 26.9 nCPM)
- CNNM1: (cell type enhanced, 97.6 nCPM)
- DMBX1: (cell type enhanced, 15.2 nCPM)
- EBP: (cell type enhanced, 14.7 nCPM)
- AGAP2: (cell type enhanced, 41.0 nCPM)
- LRRC4B: (cell type enhanced, 76.3 nCPM)
- TIAM2: (cell type enhanced, 552.7 nCPM)
- PPARGC1B: (cell type enhanced, 167.7 nCPM)
- SLC5A7 (solute carrier family 5 member 7): (cell type enriched, 125.1 nCPM)
- GRIN2A: (cell type enhanced, 785.7 nCPM)
- SCAND3: (cell type enhanced, 8.2 nCPM)
- ZNF410: (cell type enhanced, 30.4 nCPM)
- NTNG2: (group enriched, 171.8 nCPM)
- PRTG: (cell type enhanced, 287.7 nCPM)
- NIPAL1: (cell type enhanced, 259.5 nCPM)
- FGF14: (cell type enhanced, 2907.9 nCPM)
- ASB13: (cell type enhanced, 119.7 nCPM)
- CECR2: (cell type enhanced, 705.9 nCPM)
- FSTL4: (cell type enhanced, 573.4 nCPM)
- VXN: (cell type enhanced, 24.8 nCPM)
- AKT3: (group enriched, 759.9 nCPM)
- CLEC20A: (cell type enhanced, 30.7 nCPM)
- CAMKK1: (cell type enhanced, 80.9 nCPM)
- FRMPD2: (cell type enhanced, 399.5 nCPM)
- EPOP: (cell type enhanced, 2.0 nCPM)
- SLC6A17: (cell type enhanced, 58.5 nCPM)
- NPIPA6: (cell type enhanced, 3.9 nCPM)
- PCDH10: (cell type enhanced, 108.7 nCPM)
- DPYSL5: (group enriched, 364.3 nCPM)
- SLC6A6 (solute carrier family 6 member 6): (cell type enhanced, 1193.6 nCPM)
- ICAM5 (intercellular adhesion molecule 5): (cell type enhanced, 28.5 nCPM)
- SLC25A22: (cell type enhanced, 101.0 nCPM)
- BRINP3: (cell type enhanced, 518.6 nCPM)
- EPM2A: (cell type enhanced, 238.4 nCPM)
- MATCAP2: (cell type enhanced, 101.4 nCPM)
- NEXMIF: (cell type enhanced, 157.0 nCPM)
- TPD52L2: (cell type enhanced, 34.5 nCPM)
- NXPH1: (cell type enhanced, 681.1 nCPM)
- SDK2: (cell type enhanced, 146.2 nCPM)
- GET4: (group enriched, 18.2 nCPM)
- OR2T12: (group enriched, 7.7 nCPM)
- WFDC1: (cell type enhanced, 179.1 nCPM)
- CABP4: (cell type enriched, 213.2 nCPM)
- MC1R: (cell type enhanced, 4.2 nCPM)
- PMFBP1: (group enriched, 224.4 nCPM)
- GPC6: (cell type enhanced, 1570.5 nCPM)
- PRUNE2 (prune homolog 2 with BCH domain): (cell type enhanced, 1135.7 nCPM)
- ESR1: (cell type enhanced, 803.4 nCPM)
- CDH24: (cell type enhanced, 47.6 nCPM)
- MYBPHL: (cell type enhanced, 18.3 nCPM)
- NRSN1: (group enriched, 254.4 nCPM)
- PDE6G: (cell type enriched, 3181.6 nCPM)
- PPP2R2B: (cell type enhanced, 1820.9 nCPM)
- ADCYAP1R1: (group enriched, 44.1 nCPM)
- KCNJ14: (cell type enriched, 213.9 nCPM)
- MESP2: (cell type enriched, 37.9 nCPM)
- SYDE2: (cell type enhanced, 194.6 nCPM)
- HDAC8: (group enriched, 219.3 nCPM)
- RGS9BP: (group enriched, 37.2 nCPM)
- PNMA6F: (cell type enriched, 13.8 nCPM)
- CC2D2A: (cell type enriched, 1678.9 nCPM)
- BABAM1: (cell type enhanced, 28.0 nCPM)
- WFIKKN1: (cell type enhanced, 8.0 nCPM)
- PDE6H: (cell type enriched, 2260.6 nCPM)
- PPARA: (cell type enhanced, 680.1 nCPM)
- MSH4: (cell type enhanced, 48.1 nCPM)
- ZIM2: (cell type enhanced, 64.1 nCPM)
- GRIN3A (glutamate ionotropic receptor NMDA type subunit 3A): (cell type enriched, 108.2 nCPM)
- STRC: (cell type enhanced, 11.6 nCPM)
- ZNF875: (cell type enhanced, 240.7 nCPM)
- RELL2: (cell type enhanced, 32.1 nCPM)
- MARCHF1: (cell type enhanced, 2793.1 nCPM)
- NGRN: (cell type enhanced, 8.1 nCPM)
- DCLK1: (cell type enhanced, 755.7 nCPM)
- TAFA1: (group enriched, 932.5 nCPM)
- UBTD1: (cell type enhanced, 142.6 nCPM)
- GLP1R: (cell type enhanced, 10.8 nCPM)
- FAT3: (cell type enhanced, 813.2 nCPM)
- LACTBL1: (cell type enriched, 33.9 nCPM)
- ADCY2: (cell type enhanced, 1071.8 nCPM)
- SLC6A7: (cell type enhanced, 52.2 nCPM)
- CDH11: (cell type enhanced, 223.2 nCPM)
- ENSG00000269035: (group enriched, 276.8 nCPM)
- NTRK2: (cell type enhanced, 751.3 nCPM)
- HTR5A: (group enriched, 12.7 nCPM)
- RYR3: (cell type enhanced, 1107.9 nCPM)
- FNDC5: (cell type enhanced, 45.4 nCPM)
- QRFPR: (cell type enhanced, 42.2 nCPM)
- FAT2: (cell type enhanced, 110.4 nCPM)
- CD163L1: (group enriched, 69.5 nCPM)
- RS1: (cell type enriched, 339.5 nCPM)
- CACNA1C: (cell type enhanced, 711.5 nCPM)
- MAGEL2: (cell type enriched, 23.8 nCPM)
- LHFPL4: (group enriched, 153.5 nCPM)
- SURF6: (cell type enhanced, 12.7 nCPM)
- HS3ST5: (cell type enhanced, 314.6 nCPM)
- COL6A5: (group enriched, 5.7 nCPM)
- CDHR1: (cell type enriched, 358.1 nCPM)
- GREB1L (GREB1 like retinoic acid receptor coactivator): (cell type enhanced, 640.4 nCPM)
- LYG2 (lysozyme g2): (cell type enhanced, 34.8 nCPM)
- PDLIM2: (cell type enhanced, 12.9 nCPM)
- PLA2G4B: (group enriched, 18.4 nCPM)
- NWD2: (group enriched, 131.9 nCPM)
- SEMA7A: (group enriched, 11.7 nCPM)
- PTPN13: (cell type enhanced, 1490.4 nCPM)
- OR2L3: (cell type enhanced, 27.0 nCPM)
- LINGO3 (leucine rich repeat and Ig domain containing 3): (cell type enhanced, 167.5 nCPM)
- TMEM138: (cell type enhanced, 134.9 nCPM)
- ALDOC (aldolase, fructose-bisphosphate C): (group enriched, 45.4 nCPM)
- GRIN2D: (cell type enhanced, 28.8 nCPM)
- OPRM1: (cell type enhanced, 102.1 nCPM)
- RPEL1: (cell type enriched, 7.7 nCPM)
- OR52N2: (cell type enhanced, 3.9 nCPM)
- CKB: (cell type enhanced, 2350.0 nCPM)
- TAGLN3: (cell type enhanced, 166.3 nCPM)
- SCHIP1: (group enriched, 117.2 nCPM)
- DLGAP3: (cell type enhanced, 69.3 nCPM)
- MISO1: (cell type enhanced, 24.6 nCPM)
- DCHS2: (group enriched, 56.3 nCPM)
- ZNF8: (group enriched, 9.4 nCPM)
- GPR161: (cell type enhanced, 100.2 nCPM)
- IFT80: (group enriched, 60.6 nCPM)
- SUSD4: (cell type enhanced, 240.9 nCPM)
- PCP4L1: (cell type enhanced, 100.2 nCPM)
- KRT26: (group enriched, 2.1 nCPM)
- NOX5: (cell type enhanced, 2.9 nCPM)
- PURG: (group enriched, 80.7 nCPM)
- PPP1R1C: (group enriched, 224.0 nCPM)
- ABCD2: (group enriched, 215.2 nCPM)
- KCNC1: (group enriched, 310.8 nCPM)
- RGS7BP: (cell type enhanced, 181.1 nCPM)
- TMEM244: (cell type enriched, 219.3 nCPM)
- COL26A1: (cell type enhanced, 64.3 nCPM)
- RIMS3: (cell type enhanced, 28.3 nCPM)
- NTM (neurotrimin): (group enriched, 4173.3 nCPM)
- MCC (MCC regulator of Wnt signaling pathway): (cell type enhanced, 710.2 nCPM)
- WNT10B: (cell type enhanced, 15.6 nCPM)
- SH2D5: (group enriched, 13.8 nCPM)
- B3GALT4: (group enriched, 5.5 nCPM)
- CMC2: (cell type enhanced, 95.0 nCPM)
- SGPL1: (group enriched, 38.2 nCPM)
- SLC4A3: (group enriched, 350.6 nCPM)
- MPP2: (cell type enhanced, 107.7 nCPM)
- PPP1R37: (cell type enhanced, 4.0 nCPM)
- MFSD11: (cell type enhanced, 370.6 nCPM)
- OR2T8: (cell type enhanced, 3.9 nCPM)
- RIMS2: (cell type enhanced, 5187.5 nCPM)
- SPECC1L: (group enriched, 144.6 nCPM)
- DCX: (cell type enhanced, 94.3 nCPM)
- SLC25A26: (cell type enhanced, 70.7 nCPM)
- GPR160: (cell type enhanced, 675.4 nCPM)
- FRRS1L: (cell type enhanced, 219.5 nCPM)
- DSEL: (group enriched, 55.1 nCPM)
- AMER3: (cell type enhanced, 14.2 nCPM)
- RBFOX3: (group enriched, 538.2 nCPM)
- ST8SIA5: (cell type enhanced, 132.8 nCPM)
- B3GALNT2: (cell type enhanced, 61.0 nCPM)
- MCF2L: (cell type enhanced, 498.9 nCPM)
- GTF2H1: (cell type enhanced, 50.7 nCPM)
- SMIM10L2B: (cell type enhanced, 20.8 nCPM)
- ASCL5 (achaete-scute family bHLH transcription factor 5): (cell type enhanced, 2.1 nCPM)
- RASA4 (RAS p21 protein activator 4): (cell type enhanced, 4.0 nCPM)
- MRPL38: (cell type enhanced, 22.1 nCPM)
- PANX2: (cell type enhanced, 37.0 nCPM)
- NECTIN1: (cell type enhanced, 177.2 nCPM)
- ENSG00000268465: (cell type enhanced, 24.9 nCPM)
- STX1A: (cell type enhanced, 47.5 nCPM)
- BAHCC1: (cell type enhanced, 73.8 nCPM)
- LRRN2 (leucine rich repeat neuronal 2): (cell type enhanced, 174.3 nCPM)
- ARNT2 (aryl hydrocarbon receptor nuclear translocator 2): (cell type enhanced, 270.0 nCPM)
- PPEF2: (cell type enriched, 1892.1 nCPM)
- WFDC3: (group enriched, 131.0 nCPM)
- BDH1: (cell type enhanced, 83.4 nCPM)
- RCVRN: (cell type enriched, 1774.6 nCPM)
- PCDHA5: (group enriched, 2.8 nCPM)
- GABRR3: (cell type enriched, 119.3 nCPM)
- SLC35F4: (cell type enhanced, 474.6 nCPM)
- PTPRN2: (cell type enhanced, 788.4 nCPM)
- SYP: (cell type enhanced, 391.6 nCPM)
- CDH7: (group enriched, 135.2 nCPM)
- SYNCRIP: (group enriched, 36.8 nCPM)
- FBLL1: (cell type enhanced, 13.7 nCPM)
- CNGA1: (group enriched, 1024.5 nCPM)
- DIRAS1: (cell type enhanced, 38.1 nCPM)
- SVOP: (cell type enhanced, 142.8 nCPM)
- USH2A: (cell type enriched, 1572.5 nCPM)
- MLLT6 (MLLT6, PHD finger containing): (group enriched, 33.5 nCPM)
- GVQW3: (cell type enhanced, 35.9 nCPM)
- KCNH4: (cell type enriched, 36.0 nCPM)
- LAT: (cell type enhanced, 7.2 nCPM)
- STXBP1: (cell type enhanced, 457.6 nCPM)
- ABHD14A-ACY1: (cell type enhanced, 8.0 nCPM)
- SYT4: (group enriched, 121.9 nCPM)
- OR10A2: (cell type enhanced, 4.1 nCPM)
- NXPH3: (cell type enhanced, 15.1 nCPM)
- MYG1: (cell type enhanced, 26.9 nCPM)
- ENSG00000255432: (cell type enhanced, 11.6 nCPM)
- OR2AJ1: (group enriched, 4.1 nCPM)
- SSTR3: (group enriched, 4.1 nCPM)
- PDXP: (cell type enriched, 50.6 nCPM)
- DISC1: (cell type enhanced, 866.5 nCPM)
- ZFP37: (cell type enhanced, 38.2 nCPM)
- ZFYVE26 (zinc finger FYVE-type containing 26): (cell type enhanced, 115.2 nCPM)
- DPF3: (group enriched, 724.5 nCPM)
- CRYM: (cell type enhanced, 88.0 nCPM)
- OCM2: (cell type enriched, 7.7 nCPM)
- NYAP2 (neuronal tyrosine-phosphorylated phosphoinositide-3-kinase adaptor 2): (group enriched, 554.9 nCPM)
- CRX: (group enriched, 556.0 nCPM)
- RAB3C: (cell type enhanced, 601.3 nCPM)
- SYT9: (cell type enhanced, 151.5 nCPM)
- DGKB: (cell type enhanced, 1602.4 nCPM)
- KCNV1: (cell type enhanced, 12.9 nCPM)
- CTNNA2: (cell type enhanced, 1832.8 nCPM)
- TAP2: (cell type enhanced, 10.3 nCPM)
- OTP: (group enriched, 19.6 nCPM)
- CACNG7: (cell type enriched, 440.7 nCPM)
- CTTNBP2: (cell type enhanced, 307.1 nCPM)
- GRIA3: (cell type enhanced, 1051.8 nCPM)
- SEMA3E: (cell type enhanced, 206.9 nCPM)
- IQSEC1: (cell type enhanced, 631.1 nCPM)
- FBXL16: (cell type enhanced, 46.3 nCPM)
- OR7A17: (cell type enhanced, 1.7 nCPM)
- PRR16: (cell type enhanced, 569.3 nCPM)
- FNDC10: (cell type enhanced, 24.5 nCPM)
- SV2C: (group enriched, 338.3 nCPM)
- SMIM48 (small integral membrane protein 48): (group enriched, 166.9 nCPM)
- ISL2: (cell type enhanced, 16.6 nCPM)
- RGS8: (cell type enriched, 178.1 nCPM)
- SALL4: (cell type enhanced, 30.1 nCPM)
- CHRNB1: (cell type enhanced, 3.0 nCPM)
- EXOC4: (cell type enhanced, 2892.8 nCPM)
- VPS11: (cell type enhanced, 13.6 nCPM)
- ENSG00000271810: (cell type enhanced, 4.1 nCPM)
- LRP11: (cell type enhanced, 35.2 nCPM)
- BORCS5: (group enriched, 71.3 nCPM)
- SLITRK5 (SLIT and NTRK like family member 5): (cell type enhanced, 95.9 nCPM)
- CACNA2D2: (cell type enhanced, 169.8 nCPM)
- ENSG00000285585: (cell type enhanced, 7.3 nCPM)
- NDUFS1: (cell type enhanced, 122.2 nCPM)
- TRIM49B: (cell type enhanced, 2.0 nCPM)
- CLDN34: (group enriched, 3.9 nCPM)
- FRMD4A: (cell type enhanced, 1640.9 nCPM)
- GRM2 (glutamate metabotropic receptor 2): (group enriched, 12.7 nCPM)
- AGPAT1: (cell type enhanced, 24.9 nCPM)
- SMIM36: (cell type enriched, 507.3 nCPM)
- LRP1B: (cell type enhanced, 3835.1 nCPM)
- UNCX: (cell type enhanced, 10.7 nCPM)
- ANKRD36: (cell type enhanced, 393.7 nCPM)
- CHRFAM7A: (group enriched, 6.0 nCPM)
- PTCHD4: (cell type enriched, 355.4 nCPM)
- HTR2A: (cell type enhanced, 45.5 nCPM)
- SLC17A7: (cell type enriched, 291.5 nCPM)
- VWC2: (group enriched, 517.6 nCPM)
- ADORA2A: (group enriched, 15.4 nCPM)
- ENSG00000266953: (cell type enhanced, 4.0 nCPM)
- LBHD2 (LBH domain containing 2): (cell type enhanced, 3.1 nCPM)
- MBLAC2: (cell type enhanced, 39.3 nCPM)
- GLUD2: (cell type enhanced, 1.2 nCPM)
- KCTD8: (cell type enhanced, 582.9 nCPM)
- PACS2: (cell type enhanced, 190.3 nCPM)
- TMEM163: (cell type enhanced, 536.9 nCPM)
- LMTK3: (cell type enhanced, 221.8 nCPM)
- INA: (cell type enhanced, 78.0 nCPM)
- SERTAD4: (cell type enhanced, 8.5 nCPM)
- FGF8: (cell type enhanced, 3.9 nCPM)
- ARHGAP36: (group enriched, 38.0 nCPM)
- PCDH20: (group enriched, 14.2 nCPM)
- BACC1: (cell type enhanced, 11.7 nCPM)
- HR: (cell type enhanced, 68.5 nCPM)
- NPIPB9: (cell type enhanced, 2.0 nCPM)
- TNR (tenascin R): (group enriched, 1811.1 nCPM)
- APBA2: (cell type enhanced, 183.0 nCPM)
- MAP2: (cell type enhanced, 2546.2 nCPM)
- ZNF568: (cell type enhanced, 44.5 nCPM)
- AK4P3: (cell type enhanced, 124.2 nCPM)
- AKAP5: (cell type enhanced, 29.0 nCPM)
- RASGRF1: (group enriched, 239.7 nCPM)
- ENSG00000267001: (cell type enhanced, 4.0 nCPM)
- KLHL32: (group enriched, 402.7 nCPM)
- STX3: (cell type enhanced, 321.3 nCPM)
- NPHP3: (group enriched, 43.1 nCPM)
- NDST3: (cell type enhanced, 338.8 nCPM)
- BCO2: (cell type enhanced, 283.6 nCPM)
- GABBR1: (cell type enhanced, 122.5 nCPM)
- SYTL5: (cell type enhanced, 112.4 nCPM)
- OPN1MW (opsin 1, medium wave sensitive): (cell type enriched, 29.0 nCPM)
- RIMS4: (cell type enhanced, 43.5 nCPM)
- FMN2: (cell type enhanced, 1799.0 nCPM)
- FKBP2: (cell type enhanced, 50.1 nCPM)
- SCLY: (group enriched, 35.3 nCPM)
- FAM78A: (cell type enhanced, 117.2 nCPM)
- BDKRB2: (cell type enhanced, 4.4 nCPM)
- CHD5: (group enriched, 122.2 nCPM)
- PRRT2: (group enriched, 57.6 nCPM)
- EPHA7: (cell type enhanced, 274.0 nCPM)
- RBFOX2: (cell type enhanced, 476.0 nCPM)
- RPRML: (group enriched, 16.0 nCPM)
- PNCK: (cell type enhanced, 61.8 nCPM)
- KRABD2: (cell type enhanced, 52.9 nCPM)
- MICB: (cell type enhanced, 1.6 nCPM)
- CARMIL3: (group enriched, 14.2 nCPM)
- DUXB: (cell type enhanced, 6.2 nCPM)
- VARS2: (group enriched, 14.1 nCPM)
- ETV1: (cell type enhanced, 256.6 nCPM)
- KCNA1: (cell type enhanced, 1.8 nCPM)
- KLHL23: (cell type enhanced, 243.5 nCPM)
- OVOL3: (cell type enhanced, 6.2 nCPM)
- CCSER1: (cell type enhanced, 3833.9 nCPM)
- EPB41L2: (cell type enhanced, 2298.8 nCPM)
- EPHA3: (cell type enhanced, 360.6 nCPM)
- SLC6A11 (solute carrier family 6 member 11): (group enriched, 121.1 nCPM)
- TSEN34: (cell type enhanced, 10.1 nCPM)
- PLEKHD1: (cell type enriched, 364.6 nCPM)
- EPHX4 (epoxide hydrolase 4): (cell type enhanced, 41.9 nCPM)
- PLSCR5: (cell type enhanced, 2.1 nCPM)
- SLC52A2: (cell type enhanced, 14.6 nCPM)
- CC2D1A: (cell type enhanced, 57.4 nCPM)
- SLC1A7: (cell type enriched, 378.6 nCPM)
- FAM149A: (cell type enhanced, 182.2 nCPM)
- IQCJ-SCHIP1: (cell type enhanced, 1870.4 nCPM)
- KCNIP2: (group enriched, 87.3 nCPM)
- ZFR2: (cell type enhanced, 148.9 nCPM)
- KCNJ12: (cell type enhanced, 74.1 nCPM)
- NAV3: (cell type enhanced, 1769.0 nCPM)
- SNTG1: (cell type enhanced, 1848.0 nCPM)
- LY6H: (cell type enriched, 216.7 nCPM)
- CADPS2: (cell type enhanced, 1289.5 nCPM)
- TMEM35A: (group enriched, 63.3 nCPM)
- GNG13 (G protein subunit gamma 13): (group enriched, 165.9 nCPM)
- SLC17A6: (group enriched, 77.3 nCPM)
- CNNM4: (cell type enhanced, 186.3 nCPM)
- HCN1: (cell type enriched, 3109.3 nCPM)
- GABRB3: (group enriched, 2411.3 nCPM)
- FBXO22: (cell type enhanced, 198.7 nCPM)
- CCDC154: (cell type enhanced, 14.0 nCPM)
- C17orf78: (cell type enhanced, 4.4 nCPM)
- TSNAX: (group enriched, 40.7 nCPM)
- NANOG: (group enriched, 2.1 nCPM)
- PANK4: (cell type enhanced, 8.7 nCPM)
- C7orf33 (chromosome 7 open reading frame 33): (cell type enhanced, 49.7 nCPM)
- RSPO2: (cell type enhanced, 89.9 nCPM)
- KCNH2: (cell type enhanced, 177.1 nCPM)
- CARMIL2: (cell type enhanced, 27.0 nCPM)
- RFX8: (cell type enhanced, 38.6 nCPM)
- MGAT4C: (cell type enhanced, 485.2 nCPM)
- SLC24A1: (cell type enhanced, 439.7 nCPM)
- CHRNB2: (cell type enhanced, 14.0 nCPM)
- H2AC25: (cell type enhanced, 13.1 nCPM)
- NEURL4: (cell type enhanced, 9.7 nCPM)
- ZNF385A: (cell type enhanced, 175.7 nCPM)
- KLHL34: (cell type enhanced, 31.7 nCPM)
- GRM4: (group enriched, 163.6 nCPM)
- PODXL2: (cell type enhanced, 98.3 nCPM)
- RNF229: (group enriched, 4.0 nCPM)
- TREX1: (group enriched, 4.6 nCPM)
- SYT3: (cell type enhanced, 14.1 nCPM)
- LMO1: (group enriched, 64.1 nCPM)
- ARL13B (ARF like GTPase 13B): (cell type enhanced, 611.1 nCPM)
- KBTBD11: (group enriched, 25.7 nCPM)
- RGPD5: (group enriched, 4.3 nCPM)
- KIF3C: (cell type enriched, 243.4 nCPM)
- PKD2L1: (cell type enhanced, 86.1 nCPM)
- KCNG4: (cell type enriched, 74.0 nCPM)
- PIANP: (cell type enhanced, 46.9 nCPM)
- VSX2: (group enriched, 283.9 nCPM)
- FLCN: (cell type enhanced, 4.0 nCPM)
- TNKS: (cell type enhanced, 351.3 nCPM)
- RXFP2: (cell type enhanced, 4.7 nCPM)
- OSBP2: (cell type enhanced, 1448.4 nCPM)
- PRELID2: (cell type enriched, 2117.7 nCPM)
- ASTN2: (cell type enhanced, 1193.6 nCPM)
- PER3: (cell type enhanced, 805.9 nCPM)
- SRD5A3 (steroid 5 alpha-reductase 3): (group enriched, 22.5 nCPM)
- SPESP1-NOX5: (cell type enhanced, 10.1 nCPM)
- ABCA4 (ATP binding cassette subfamily A member 4): (group enriched, 1897.2 nCPM)
- NMUR1: (cell type enhanced, 31.1 nCPM)
- TCF20: (cell type enhanced, 149.1 nCPM)
- STMN4: (group enriched, 66.1 nCPM)
- SEMA5B: (cell type enhanced, 34.8 nCPM)
- PNMA8A (PNMA family member 8A): (cell type enhanced, 43.6 nCPM)
- FAM131B: (cell type enhanced, 18.0 nCPM)
- TMEM132C: (group enriched, 339.1 nCPM)
- UCN: (cell type enhanced, 9.2 nCPM)
- ZNF483: (cell type enhanced, 227.3 nCPM)
- HS3ST3B1: (cell type enhanced, 171.8 nCPM)
- SEBOX: (group enriched, 2.1 nCPM)
- FGF22: (cell type enhanced, 12.0 nCPM)
- GP6: (group enriched, 8.7 nCPM)
- PLET1: (cell type enhanced, 34.8 nCPM)
- GABRG1: (cell type enhanced, 88.2 nCPM)
- EML1: (cell type enhanced, 437.1 nCPM)
- JAKMIP2: (cell type enhanced, 394.7 nCPM)
- OR2L13: (cell type enhanced, 3.9 nCPM)
- OLFM3 (olfactomedin 3): (cell type enhanced, 503.0 nCPM)
- IL11RA: (cell type enhanced, 13.9 nCPM)
- CSMD3: (group enriched, 1428.7 nCPM)
- RET: (cell type enhanced, 86.1 nCPM)
- TRNP1: (cell type enhanced, 373.9 nCPM)
- KCNB1: (cell type enriched, 1205.3 nCPM)
- PDCD6: (cell type enhanced, 57.6 nCPM)
- GNB1: (cell type enhanced, 2097.9 nCPM)
- ENSG00000256349: (cell type enriched, 11.2 nCPM)
- IQCJ: (group enriched, 133.7 nCPM)
- CAMK2N2: (group enriched, 96.2 nCPM)
- PCDHA4: (cell type enhanced, 2.3 nCPM)
- PRSS51: (cell type enhanced, 28.1 nCPM)
- EPX: (cell type enhanced, 5.7 nCPM)
- CDRT4: (group enriched, 62.5 nCPM)
- ATP8A2: (group enriched, 969.6 nCPM)
- LRRC4C: (group enriched, 2107.2 nCPM)
- UBE2QL1: (cell type enhanced, 192.8 nCPM)
- SLC6A15: (group enriched, 84.5 nCPM)
- PHACTR1: (cell type enhanced, 3935.6 nCPM)
- HS3ST2: (group enriched, 114.7 nCPM)
- BBS1: (group enriched, 37.7 nCPM)
- SCAMP3: (cell type enhanced, 17.2 nCPM)
- TPRX1: (cell type enriched, 12.0 nCPM)
- TRIM67: (group enriched, 92.2 nCPM)
- CLEC4F: (group enriched, 16.6 nCPM)
- MED22: (cell type enhanced, 5.5 nCPM)
- VWC2L: (cell type enhanced, 69.1 nCPM)
- GUCY2D: (cell type enriched, 152.2 nCPM)
- RTL1: (cell type enhanced, 27.0 nCPM)
- CD5: (cell type enhanced, 33.8 nCPM)
- CPLX4: (cell type enriched, 283.2 nCPM)
- PTK7: (cell type enhanced, 184.2 nCPM)
- SYT1: (cell type enhanced, 3470.7 nCPM)
- CAMK1D: (group enriched, 4045.0 nCPM)
- SIAH3: (cell type enhanced, 39.5 nCPM)
- CACNA1D: (cell type enhanced, 727.2 nCPM)
- MECR (mitochondrial trans-2-enoyl-CoA reductase): (cell type enhanced, 147.5 nCPM)
